Organism: Mus musculus
Source: Alliance of Genome Resources disease annotations
Evidence codes: IEA electronic annotation

Associated genes (202):
- Abcc8: implicated via orthology, IEA based on ABCC8 (Hsa)
- Acaca (acetyl-Coenzyme A carboxylase alpha): implicated via orthology, IEA based on Acaca (Rno)
- Acacb: implicated via orthology, IEA based on Acacb (Rno)
- Acsl1: marker via orthology, IEA based on ACSL1 (Hsa)
- Adipoq: marker via orthology, IEA based on Adipoq (Rno)
- Adipor1: implicated via orthology, IEA based on ADIPOR1 (Hsa) | marker via orthology, IEA based on Adipor1 (Rno)
- Adipor2: marker via orthology, IEA based on Adipor2 (Rno)
- Adm: marker via orthology, IEA based on ADM (Hsa)
- Adora1: implicated via orthology, IEA based on ADORA1 (Hsa), Adora1 (Rno)
- Adrb2 (adrenergic receptor, beta 2): implicated via orthology, IEA based on ADRB2 (Hsa), Adrb2 (Rno)
- Adrb3: implicated via orthology, IEA based on ADRB3 (Hsa)
- Agt (angiotensinogen): implicated via orthology, IEA based on AGT (Hsa)
- Agtr1a: marker via orthology, IEA based on Agtr1a (Rno)
- Agtr2: marker via orthology, IEA based on Agtr2 (Rno)
- Ahsg (alpha-2-HS-glycoprotein): marker via orthology, IEA based on AHSG (Hsa)
- Akt2 (Akt serine/threonine kinase 2): implicated via orthology, IEA based on AKT2 (Hsa)
- Aldh2: marker via orthology, IEA based on Aldh2 (Rno)
- Apln: marker via orthology, IEA based on Apln (Rno)
- Apoc1: implicated via orthology, IEA based on APOC1 (Hsa)
- Apoc3: marker via orthology, IEA based on Apoc3 (Rno)
- Ar (androgen receptor): implicated via orthology, IEA based on AR (Hsa)
- Arg1: marker via orthology, IEA based on Arg1 (Rno)
- Atm: implicated via orthology, IEA based on ATM (Hsa) | marker via orthology, IEA based on Atm (Rno)
- Atp1a2: implicated via orthology, IEA based on ATP1A2 (Hsa)
- Bad: implicated via orthology, IEA based on Bad (Rno)
- Bche (butyrylcholinesterase): marker via orthology, IEA based on BCHE (Hsa)
- Bdkrb1: implicated via orthology, IEA based on Bdkrb1 (Rno)
- Bscl2 (BSCL2 lipid droplet biogenesis associated, seipin): implicated via orthology, IEA based on Bscl2 (Rno)
- C1ra: marker via orthology, IEA based on C1R (Hsa)
- C1rb: marker via orthology, IEA based on C1R (Hsa)
- Capn10 (calpain 10): implicated via orthology, IEA based on CAPN10 (Hsa)
- Casp3: marker via orthology, IEA based on Casp3 (Rno)
- Casp8: marker via orthology, IEA based on Casp8 (Rno)
- Cat (catalase): implicated via orthology, IEA based on CAT (Hsa)
- Ccl12: implicated via orthology, IEA based on CCL2 (Hsa)
- Ccl2: implicated via orthology, IEA based on CCL2 (Hsa) | marker via orthology, IEA based on Ccl2 (Rno)
- Cd163: marker via orthology, IEA based on CD163 (Hsa)
- Cd36: implicated via orthology, IEA based on Cd36 (Rno)
- Cdkn1c: implicated via orthology, IEA based on CDKN1C (Hsa)
- Cnr1: implicated via orthology, IEA based on Cnr1 (Rno)
- Coq2: marker via orthology, IEA based on Coq2 (Rno)
- Cpb2 (carboxypeptidase B2): marker via orthology, IEA based on CPB2 (Hsa)
- Cst3: marker via orthology, IEA based on CST3 (Hsa)
- Cyp2r1: implicated via orthology, IEA based on CYP2R1 (Hsa)
- Ddc: marker via orthology, IEA based on DDC (Hsa)
- Dgat2: marker via orthology, IEA based on Dgat2 (Rno)
- Dio2 (deiodinase, iodothyronine, type II): implicated via orthology, IEA based on DIO2 (Hsa)
- Drd1: marker via orthology, IEA based on Drd1 (Rno)
- Egfbp2: implicated via orthology, IEA based on KLK1 (Hsa)
- Enpp1: implicated via orthology, IEA based on ENPP1 (Hsa)
- F7 (coagulation factor VII): marker via orthology, IEA based on F7 (Hsa)
- Fabp2: implicated via orthology, IEA based on FABP2 (Hsa)
- Fabp4: marker via orthology, IEA based on Fabp4 (Rno)
- Fas: marker via orthology, IEA based on Fas (Rno)
- Fasn: marker via orthology, IEA based on Fasn (Rno)
- Fis1: marker via orthology, IEA based on Fis1 (Rno)
- Foxc2: implicated via orthology, IEA based on FOXC2 (Hsa)
- Foxo1 (forkhead box O1): marker via orthology, IEA based on Foxo1 (Rno)
- Fto: implicated via orthology, IEA based on FTO (Hsa) | marker via orthology, IEA based on Fto (Rno)
- Fxn: implicated via orthology, IEA based on FXN (Hsa)
- G6pd2: marker via orthology, IEA based on G6pd (Rno)
- G6pdx: marker via orthology, IEA based on G6pd (Rno)
- Gck: marker via orthology, IEA based on Gck (Rno) | implicated via orthology, IEA based on GCK (Hsa)
- Gfpt1: implicated via orthology, IEA based on GFPT1 (Hsa) | marker via orthology, IEA based on Gfpt1 (Rno)
- Gip: marker via orthology, IEA based on Gip (Rno)
- Glud1: implicated via orthology, IEA based on GLUD1 (Hsa)
- Gnb3: implicated via orthology, IEA based on GNB3 (Hsa)
- Gpam: marker via orthology, IEA based on Gpam (Rno)
- Gpx3: marker via orthology, IEA based on Gpx3 (Rno)
- Gys1: implicated via orthology, IEA based on GYS1 (Hsa)
- Hadh: implicated via orthology, IEA based on HADH (Hsa)
- Hamp: marker via orthology, IEA based on Hamp (Rno)
- Hamp2: marker via orthology, IEA based on Hamp (Rno)
- Hmox1: marker via orthology, IEA based on HMOX1 (Hsa)
- Hnf1a: marker via orthology, IEA based on HNF1A (Hsa)
- Hnf4a: implicated via orthology, IEA based on HNF4A (Hsa)
- Hp: marker via orthology, IEA based on HP (Hsa)
- Hspd1: marker via orthology, IEA based on Hspd1 (Rno)
- Htr2a: implicated via orthology, IEA based on HTR2A (Hsa)
- Icam1: marker via orthology, IEA based on ICAM1 (Hsa)
- Igfbp2: implicated via orthology, IEA based on IGFBP2 (Hsa)
- Igfbp3: implicated via orthology, IEA based on IGFBP3 (Hsa)
- Igfbp6: implicated via orthology, IEA based on IGFBP6 (Hsa)
- Igfbp7 (insulin-like growth factor binding protein 7): marker via orthology, IEA based on IGFBP7 (Hsa)
- Ikbkb: marker via orthology, IEA based on Ikbkb (Rno)
- Il18: marker via orthology, IEA based on IL18 (Hsa)
- Il1b: marker via orthology, IEA based on Il1b (Rno)
- Il6: implicated via orthology, IEA based on IL6 (Hsa), Il6 (Rno) | marker via orthology, IEA based on Il6 (Rno)
- Il6ra (interleukin 6 receptor, alpha): marker via orthology, IEA based on IL6R (Hsa)
- Inppl1: implicated via orthology, IEA based on Inppl1 (Rno)
- Ins1: implicated via orthology, IEA based on INS (Hsa)
- Ins2: implicated via orthology, IEA based on INS (Hsa)
- Insr: marker via orthology, IEA based on Insr (Rno)
- Ireb2: marker via orthology, IEA based on Ireb2 (Rno)
- Irs1: implicated via orthology, IEA based on IRS1 (Hsa)
- Irs2: implicated via orthology, IEA based on IRS2 (Hsa)
- Kcnj11: implicated via orthology, IEA based on KCNJ11 (Hsa)
- Kcnmb1: marker via orthology, IEA based on Kcnmb1 (Rno)
- Klf11: implicated via orthology, IEA based on KLF11 (Hsa)
- Klk1: implicated via orthology, IEA based on KLK1 (Hsa)
- Klk1b1: implicated via orthology, IEA based on KLK1 (Hsa)
- Klk1b11: implicated via orthology, IEA based on KLK1 (Hsa)
- Klk1b16: implicated via orthology, IEA based on KLK1 (Hsa)
- Klk1b21: implicated via orthology, IEA based on KLK1 (Hsa)
- Klk1b22 (kallikrein 1-related peptidase b22): implicated via orthology, IEA based on KLK1 (Hsa)
- Klk1b24: implicated via orthology, IEA based on KLK1 (Hsa)
- Klk1b26: implicated via orthology, IEA based on KLK1 (Hsa)
- Klk1b27: implicated via orthology, IEA based on KLK1 (Hsa)
- Klk1b3: implicated via orthology, IEA based on KLK1 (Hsa)
- Klk1b4: implicated via orthology, IEA based on KLK1 (Hsa)
- Klk1b5: implicated via orthology, IEA based on KLK1 (Hsa)
- Klk1b8: implicated via orthology, IEA based on KLK1 (Hsa)
- Klk1b9: implicated via orthology, IEA based on KLK1 (Hsa)
- Lep: implicated via orthology, IEA based on Lep (Rno) | marker via orthology, IEA based on LEP (Hsa), Lep (Rno)
- Lepr (leptin receptor): implicated via orthology, IEA based on LEPR (Hsa), Lepr (Rno)
- Lipc: marker via orthology, IEA based on LIPC (Hsa) | implicated via orthology, IEA based on Lipc (Rno)
- Lpin1: marker via orthology, IEA based on LPIN1 (Hsa)
- Lta: implicated via orthology, IEA based on LTA (Hsa)
- Mapk3 (mitogen-activated protein kinase 3): implicated via orthology, IEA based on Mapk3 (Rno)
- Mc4r: implicated via orthology, IEA based on Mc4r (Rno)
- Mfn2: marker via orthology, IEA based on Mfn2 (Rno)
- Mif: marker via orthology, IEA based on MIF (Hsa)
- Mir155 (microRNA 155): marker via orthology, IEA based on MIR155 (Hsa)
- Mlxipl: marker via orthology, IEA based on Mlxipl (Rno)
- Mlycd: marker via orthology, IEA based on Mlycd (Rno)
- Mttp: implicated via orthology, IEA based on MTTP (Hsa)
- Nampt: marker via orthology, IEA based on NAMPT (Hsa)
- Nfe2l2: marker via orthology, IEA based on NFE2L2 (Hsa)
- Nos2: marker via orthology, IEA based on Nos2 (Rno)
- Nos3: marker via orthology, IEA based on Nos3 (Rno)
- Nppb: marker via orthology, IEA based on NPPB (Hsa)
- Npy5r: implicated via orthology, IEA based on Npy5r (Rno)
- Parl: marker via orthology, IEA based on Parl (Rno) | implicated via orthology, IEA based on PARL (Hsa)
- Pdx1: marker via orthology, IEA based on Pdx1 (Rno)
- Pfkfb1: marker via orthology, IEA based on Pfkfb1 (Rno)
- Pik3r1: implicated via orthology, IEA based on PIK3R1 (Hsa), Pik3r1 (Rno)
- Pklr: marker via orthology, IEA based on Pklr (Rno)
- Plac8: marker via orthology, IEA based on Plac8 (Rno)
- Pmch: implicated via orthology, IEA based on Pmch (Rno)
- Pon1: implicated via orthology, IEA based on PON1 (Hsa)
- Pparg: implicated via orthology, IEA based on PPARG (Hsa)
- Ppargc1a: marker via orthology, IEA based on Ppargc1a (Rno) | implicated via orthology, IEA based on PPARGC1A (Hsa)
- Ppargc1b (peroxisome proliferative activated receptor, gamma, coactivator 1 beta): marker via orthology, IEA based on PPARGC1B (Hsa), Ppargc1b (Rno)
- Ppp1r3a: implicated via orthology, IEA based on PPP1R3A (Hsa)
- Prdx3: marker via orthology, IEA based on Prdx3 (Rno)
- Prkaa1: implicated via orthology, IEA based on Prkaa1 (Rno)
- Prkaa2: implicated via orthology, IEA based on PRKAA2 (Hsa)
- Prkcb: implicated via orthology, IEA based on Prkcb (Rno)
- Prkcd (protein kinase C, delta): marker via orthology, IEA based on Prkcd (Rno)
- Prkcq: marker via orthology, IEA based on Prkcq (Rno)
- Prkcz: implicated via orthology, IEA based on PRKCZ (Hsa)
- Prkd1: implicated via orthology, IEA based on PRKD1 (Hsa)
- Prl: marker via orthology, IEA based on PRL (Hsa)
- Pten: marker via orthology, IEA based on PTEN (Hsa), Pten (Rno) | implicated via orthology, IEA based on Pten (Rno)
- Ptgis: marker via orthology, IEA based on Ptgis (Rno)
- Ptpn1: marker via orthology, IEA based on Ptpn1 (Rno) | implicated via orthology, IEA based on PTPN1 (Hsa)
- Ptprf: implicated via orthology, IEA based on PTPRF (Hsa)
- Pyy: implicated via orthology, IEA based on PYY (Hsa)
- Rb1: marker via orthology, IEA based on RB1 (Hsa)
- Rbp4: marker via orthology, IEA based on RBP4 (Hsa); IEA based on Rbp4 (Rno)
- Rela: marker via orthology, IEA based on Rela (Rno)
- Retn: marker via orthology, IEA based on RETN (Hsa)
- Rps6kb1: marker via orthology, IEA based on Rps6kb1 (Rno)
- Rrad: implicated via orthology, IEA based on RRAD (Hsa)
- Sbf1: implicated via orthology, IEA based on Sbf1 (Rno)
- Scd1: marker via orthology, IEA based on Scd (Rno)
- Serpina1a: marker via orthology, IEA based on SERPINA1 (Hsa)
- Serpina1b: marker via orthology, IEA based on SERPINA1 (Hsa)
- Serpina1c: marker via orthology, IEA based on SERPINA1 (Hsa)
- Serpina1d: marker via orthology, IEA based on SERPINA1 (Hsa)
- Serpina1e: marker via orthology, IEA based on SERPINA1 (Hsa)
- Serpine1: marker via orthology, IEA based on Serpine1 (Rno)
- Serpinf1: implicated via orthology, IEA based on SERPINF1 (Hsa), Serpinf1 (Rno) | marker via orthology, IEA based on SERPINF1 (Hsa)
- Shc1: marker via orthology, IEA based on SHC1 (Hsa)
- Sirt1: implicated via orthology, IEA based on Sirt1 (Rno)
- Sirt4: marker via orthology, IEA based on Sirt4 (Rno)
- Sis: marker via orthology, IEA based on Si (Rno)
- Slc27a1: marker via orthology, IEA based on Slc27a1 (Rno)
- Slc27a4: marker via orthology, IEA based on SLC27A4 (Hsa)
- Slc2a3: marker via orthology, IEA based on SLC2A3 (Hsa)
- Slc2a4: marker via orthology, IEA based on SLC2A4 (Hsa)
- Socs1: implicated via orthology, IEA based on socs1a (Dre)
- Sod3: marker via orthology, IEA based on SOD3 (Hsa)
- Srebf1: implicated via orthology, IEA based on SREBF1 (Hsa) | marker via orthology, IEA based on Srebf1 (Rno)
- Stk11 (serine/threonine kinase 11): marker via orthology, IEA based on Stk11 (Rno)
- Syn1: marker via orthology, IEA based on Syn1 (Rno)
- Tbc1d4: implicated via orthology, IEA based on TBC1D4 (Hsa)
- Tcf7l2: implicated via orthology, IEA based on TCF7L2 (Hsa)
- Tfap2b: implicated via orthology, IEA based on TFAP2B (Hsa)
- Thbd: marker via orthology, IEA based on THBD (Hsa)
- Tlr4: marker via orthology, IEA based on TLR4 (Hsa)
- Tnf: implicated via orthology, IEA based on TNF (Hsa), Tnf (Rno) | marker via orthology, IEA based on Tnf (Rno)
- Tnfrsf11b (tumor necrosis factor receptor superfamily, member 11b (osteoprotegerin)): marker via orthology, IEA based on TNFRSF11B (Hsa)
- Tnfrsf1a: marker via orthology, IEA based on TNFRSF1A (Hsa)
- Trf: marker via orthology, IEA based on Tf (Rno)
- Ucp1: implicated via orthology, IEA based on UCP1 (Hsa)
- Ucp2: implicated via orthology, IEA based on UCP2 (Hsa)
- Ucp3: implicated via orthology, IEA based on UCP3 (Hsa)
- Vcam1: marker via orthology, IEA based on VCAM1 (Hsa)
- Vwf: marker via orthology, IEA based on VWF (Hsa)
- Xbp1: marker via orthology, IEA based on Xbp1 (Rno)
- Zbtb16: implicated via orthology, IEA based on Zbtb16 (Rno)

Further genes annotated to more specific terms (19):
- Acsm3 (acyl-CoA synthetase medium-chain family member 3)
- Atp2a2 (ATPase, Ca++ transporting, cardiac muscle, slow twitch 2)
- Bax (BCL2-associated X protein)
- Bcl2 (B cell leukemia/lymphoma 2)
- Cela2a (chymotrypsin-like elastase family, member 2A)
- Ctf1 (cardiotrophin 1)
- Ddx17 (DEAD box helicase 17)
- Ddx5 (DEAD box helicase 5)
- Dyrk1b (dual-specificity tyrosine phosphorylation regulated kinase 1b)
- Fadd (Fas associated via death domain)
- Gucy2c (guanylate cyclase 2c)
- Hsd11b1 (hydroxysteroid 11-beta dehydrogenase 1)
- Lpl (lipoprotein lipase)
- Neil1 (nei endonuclease VIII-like 1 (E. coli))
- Prkci (protein kinase C, iota)
- Sirt3 (sirtuin 3)
- Slc2a9 (solute carrier family 2 (facilitated glucose transporter), member 9)
- Tmem18 (transmembrane protein 18)
- Trp53inp1 (transformation related protein 53 inducible nuclear protein 1)

Disease: hyperinsulinism
A syndrome with excessively high INSULIN levels in the BLOOD. It may cause HYPOGLYCEMIA. Etiology of hyperinsulinism varies, including hypersecretion of a beta cell tumor (INSULINOMA); autoantibodies against insulin (INSULIN ANTIBODIES); defective insulin receptor (INSULIN RESISTANCE); or overuse of exogenous insulin or HYPOGLYCEMIC AGENTS.
Identifier: DOID:2018
Synonyms: Compensatory Hyperinsulinemia; Endogenous Hyperinsulinism; Exogenous Hyperinsulinism; Hyperinsulinemia
Parent terms: is a endocrine pancreas disease; is a syndrome; is a glucose metabolism disease
Child terms with annotated genes: Insulin Resistance (24)
